# pre-B cell differentiation

Organism: Rattus norvegicus
Source: Gene Ontology annotations
Aspect: biological process
Evidence codes: IEA electronic annotation; ISO sequence orthology; ISS sequence or structural similarity

The process in which a precursor cell type acquires the specialized features of a pre-B cell. Pre-B cells follow the pro-B cell stage of immature B cell differentiation and undergo rearrangement of heavy chain V, D, and J gene segments.

Genes annotated directly (4):
- Atp11c (ATPase phospholipid transporting 11C): involved in, ISO
- Lrrc8a (leucine rich repeat containing 8 VRAC subunit A): involved in, ISS; IEA; ISO
- C2 (complement C2): involved in, ISO
- Cfb (complement factor B): involved in, ISO

Genes annotated directly: acts upstream of or within, ISO (11):
- Cd24 (CD24 molecule)
- Foxp1 (forkhead box P1)
- Mir106a (microRNA 106a)
- Mir17 (microRNA 17)
- Mir18a (microRNA 18a)
- Mir19a (microRNA 19a)
- Mir19b1 (microRNA 19b-1)
- Mir19b2 (microRNA 19b-2)
- Mir20a (microRNA 20a)
- Mir92a1 (microRNA 92a-1)
- Mir92a2 (microRNA 92a-2)

Further genes annotated to more specific terms (3):
Rag1 Rag2 Atm

Identifier: GO:0002329
Synonyms: pre-B lymphocyte differentiation
Parent terms: is a immature B cell differentiation
Child terms with annotated genes: pre-B cell allelic exclusion (3)
